intranuclear rod assembly
Dictyostelium discoideum, Gene Ontology annotations

The aggregation, arrangement and bonding together of a set of components to form an intranuclear rod.

Identifier: GO:1905861
Synonyms: intranuclear actin rod assembly; intranuclear actin rod formation; intranuclear rod formation
Parent terms: is a cellular component assembly; is a supramolecular fiber organization
Aspect: biological process
Evidence codes: IGI genetic interaction; IMP mutant phenotype

Genes annotated directly (2):
- corA (WD-40 repeat-containing protein): acts upstream of or within, IGI with UniProtKB:P54686 PMID:28074884
- DAip1 (WD40 repeat-containing protein): acts upstream of or within, IMP PMID:28074884
